Organism: Rattus norvegicus
Source: SMPDB, Enrichment Map gene sets
Note: members projected from human orthologs

Genes (22):
Akt1, Apaf1, Bad, Bcl2l1, Casp9, Chuk, Cycs, Elk1, Foxo4, Hras, Map2k1, Mapk3, Pld1, Rac1, Raf1, Rala, Ralbp1, Ralgds, Rhoa, Smad3, Smad4, Vav3

Pathway: Ras Signaling Pathway
Identifier: SMP0063784
